Set: Reticulocyte percentage 30240 raw
Species: Homo sapiens
Database: Enrichr library UK Biobank GWAS v1
Set type: genes mapped to variants associated with a trait
Resource: https://www.ukbiobank.ac.uk/tag/gwas/

Genes (1332):
DNAH14, UTS2, MPC1, PNLDC1, MTUS2, GPC6, ZP4, MVP, PDLIM4, BTC, SERPINB4, ADGRL2, BEND2, AZIN2, PRKRIP1, INPP4B, CTNS, GBP7, ACTRT1, PDE3B, JAG1, BRINP2, MACO1, CHCHD3, NECTIN2,
PFKP, APCS, FANCA, BZW2, SLC7A11, MPHOSPH8, LRGUK, MIDEAS, UBE2E2, TMCC3, RAB11FIP2, TRIM69, SLC44A2, SMC5, CDO1, MEX3C, C1D, GALNT13, LUZP2, TMEM132B, PLD1, ATE1, HS3ST2, DTHD1, WDR72,
MIGA2, NMT1, AHR, PDE3A, SMIM21, PDHA2, FBLN7, EXOC6B, TLR8, NUF2, SP140L, GPATCH2L, CDC25A, LRRTM3, PHF14, RIMS2, GPR12, CELF2, KDM4A, GOLIM4, SCAI, GALNT17, RHOA, BLID, PCDH9,
PHB1, MRPS23, TPX2, RSPO3, NPC1, PRSS50, TARS1, SUGT1, RDH14, ZFYVE28, RBBP6, RFFL, HLA-C, SLITRK1, TCEAL8, IFTAP, CLPB, DENND4A, NCK2, EDEM1, CRHR1, ARMC3, YTHDF3, CD207, PUM1,
AGTR1, FBXW12, KCNN2, NKAIN3, APOL3, CHD7, FAAH2, CCDC85C, MCTP1, ZNF443, UPRT, PARD3, PYDC2, GRIA3, CD83, IPO8, ICE1, DCDC1, SORCS1, SORCS3, AUTS2, FANCL, LPCAT1, PKLR, AMY1C,
UNC5D, MXRA7, UBD, KRAS, TSPAN9, TMEM252, FAM170A, DLL1, BCL11A, RAD50, PDE2A, CD82, MEI4, RXRA, SIK1, LCORL, LMNTD1, ZNF730, TSNAX, CASS4, SUMO4, CLINT1, POM121L12, GRK3, PELO,
CAMK1G, SPRY2, EIPR1, CXCL14, CBLB, GATB, APRG1, AFG1L, SGIP1, LRIG1, LRP1B, MCTP2, SCAP, DYM, GPR52, ELAPOR2, TMEM47, CCER1, PCDH10, FAM216B, TEAD1, NGEF, RYR3, WWOX, DUSP10,
ELP1, SEC11C, ANKRD18B, SHC4, SPINK4, DTWD2, PTER, FERMT1, ANKRD50, SLC39A8, GLRA2, APP, SCOC, PARN, ID4, ARHGAP10, SMARCA1, PTCHD1, NUFIP1, DISP1, SFMBT1, ANAPC1, TLR3, SPRR2B, PIRT,
PRIMA1, MAP4, MRM3, SRBD1, PLPP4, IRX5, TMEFF2, GCKR, C19orf67, KLHL29, STARD4, ACO1, PCDH7, ADGRA2, HFE, MED27, KLHL1, MICAL2, EFCAB5, PXDN, MARCHF5, GPC5, ITPK1, GRM7, DUSP6,
EFEMP1, USP25, DNAJA4, GMPR, KCNA4, LINC03122, WDR5, ST7L, RNLS, CDH1, DAB1, WIPI1, ALPK2, ANGPT1, PHF21A, CAB39L, RBM19, UNC5C, AKR1E2, KCNK10, RPL37A, MLXIPL, PXDNL, TXNRD3, LRRC43,
SAXO2, GLI3, FRMPD4, IL1RAPL1, HERC1, GABRA2, C17orf78, CNTN3, HDGFL1, EPHA6, PIN4, EPHA7, PTPRD, OMA1, IRAK1BP1, PLEC, FAM167A-AS1, PPP1R15A, IL33, AGBL1, ID2, OSBPL1A, TMEM168, IRF8, PLCXD2,
PRKX, PLXDC1, EVA1C, PARVA, DNAJB1, CCDC85A, NR3C2, HLA-A, VWA8, MFSD12, SLC7A1, CATSPER3, DCTN6, PTPRN2, ITGB8, RALGPS1, SCAPER, ZCCHC7, HLTF, HMGCLL1, SCFD2, NEFM, LINC02869, PRSS16, COG5,
ZNF98, SUCLG2, NTM, ZFPM2, BEAN1, ZNF503, EDIL3, ERBB4, MAT2B, SLCO4C1, DMRTA1, CCDC30, FOXO3, CASK, RNF144B, DHX15, AP1M1, RBM27, FAM47A, SH3BGRL2, CT47A1, SMIM14, H2BC11, KCNU1, DGKI,
RERG, LYSMD4, POLG, SLC35B4, NELL1, RELCH, ZNF516, IFT43, GRM8, GYPB, KSR2, PRKCZ, PKD1L2, RAD23B, BRSK1, GNB4, TLK1, SDK1, MYBPC1, RLIM, SETBP1, RBBP7, UBE2E1, CALCOCO1, PBX3,
TRIM26, NXPH2, TULP4, UQCRFS1, RPS6KC1, LYZL4, FRMD4A, PRKD1, ARID1A, TEX47, ADGRL3, TSPAN12, ALCAM, IQCJ-SCHIP1, BSN, BICRA, ROR2, KCNH7, CTU1, MAST4, EIF2B5, ZNF800, GSKIP, IRX3, USP9X,
RHOBTB3, HSD17B13, SDR39U1, BCOR, SPATA8, PBX1, ARHGAP22, CCDC171, TSLIG3A, GPR101, C14orf132, GPR20, PDZRN3, OXGR1, GRIA4, RILPL1, OSBPL6, TAB3, UBE4B, CPQ, MAG, VPS41, ASB10, CNOT4, POSTN,
TBL1XR1, MBIP, SLC18A1, ZNF407, TENT5C, XKR9, ARMCX2, SPATA7, NT5C1B, IZUMO3, TBPL1, PDGFD, PTGS2, KCNJ12, UFD1, ARID1B, RAB6B, LSM7, FAT1, NHSL1, SLC24A2, TSBP1, LMO7DN, GAREM1, OSMR,
ARMC1, FBXO33, COXFA4, CAMK2D, MARCKS, CENPE, YAP1, EIF4EBP2, NAALADL2, PDCD1LG2, IL1RAP, STIM2, HECTD2, LCOR, SEMA6A, SH2B3, AR, COPZ1, MAGEB16, DPY19L4, KRABD4, INTS7, CLTRN, NAMPTP1, HIKESHI,
ADARB2, KANSL1, FRMD3, PTPN1, MEGF6, MYZAP, TRPC4, SLC20A1, DAZL, ARFIP1, STX7, KRTAP4-12, OLFM4, PARM1, COBLL1, AHSA1, RGL1, IFRD2, IGSF11, NRG1, MAP3K7, CMTM8, KPRP, MPV17L, TRIB1,
EVC, MAGI1, SYT16, RAB3GAP2, OSR1, HK1, EFNA5, NRXN1, NGDN, RPL35, CCNG2, GK5, RNF180, TMA16, BCHE, UACA, ADCY1, CPA6, NPHP4, DNAH17, UBE2O, FAM81A, TCIM, SLC44A1, MARCHF11,
SLIT3, C2CD4A, PLCG2, CYP4A11, TRIM32, GRM3, ACSBG1, CNR2, KIT, FBXL7, ATP6V1A, ITK, HDHD2, MCMDC2, CHAF1A, UBE2E3, IMMT, ADAMTS17, SHISA9, NPAS2, POMC, MYNN, THRB, TMEM45A, BLTP1,
ACVR2A, AHI1, MAGEB17, TF, PRDM5, SH3D19, GUCY2F, PDE6C, MLN, POU3F3, KDM4B, ZNF704, HTR2C, ZNF462, FAM76B, TMEM45B, FBXO11, PAK3, PPP2R3A, SGCG, GPX6, ACTN1, BAZ1A, ALK, ST6GAL1,
CADM2, MEF2C, HPCAL1, RESP18, MSRB1, LPL, SLC25A25, KLHL28, EBF1, LINC02914, MFSD2B, TFRC, ATG14, FAM187B, PTGFR, PRKCQ, DBX1, VWDE, TRHDE, IL10RB, ARHGAP8, CACNA1C, PIEZO2, METAP1, CAMKMT,
ITM2C, IQGAP3, HGSNAT, TFAP2B, CELF4, C11orf58, FOXN3, MCHR2, RASA1, PTPN13, ZWINT, FAM107A, H3-5, PDCD11, PTPRN, EFNB2, ZNF664, FIBIN, BHLHE40, R3HCC1L, SLC37A2, CCDC54, DCAF1, ADRA1A, UBXN2A,
TXNL1, VEGFC, RGS7, MAPK10, BANK1, SLITRK2, BRINP1, CXCR3, TLE3, CYRIB, SRD5A3, TRIM27, A2ML1, OCA2, SYT4, SEL1L, RCSD1, ZPLD1, MSR1, IP6K2, FAT4, CUBN, MDM4, BANP, PAX9,
HSD3B2, MAFB, DNM3, GABRB3, DRP2, CDKN3, ESRRG, ANK1, KCNH5, IL1RAPL2, LARP1, TMEM182, NSFL1C, ZFHX4, ZNF90, ST3GAL1, ATP11B, EEF1AKMT2, SPANXN1, NEURL1, NRXN3, PBDC1, SORL1, CLEC14A, SEC23A,
BPGM, AVPR1A, PHACTR3, PTPRA, FANCC, PDP1, TACC1, KCNT2, ADAMTS9, FOXP1, PRKAR2A, KDM4C, TBX4, ABHD10, JARID2, NFATC2, DCAF12L2, AKAIN1, PDE4D, ERP29, TMEM200B, PLXND1, ITGA4, XKR4, LRRC4C,
XRRA1, EPB41L4A, DIAPH3, CDCA2, SYNPR, KCNH1, FKBP15, MARCHF1, MRE11, ARSF, SPATA13, CCDC40, ANKRD18A, TUT7, AGT, PPP2R5E, DGKB, PLXNA2, EEPD1, KANK2, VWC2, SLC24A4, GRIN2A, CNTNAP2, EPHA4,
PTCHD3, OPRM1, SPTLC1, CHL1, PIGF, CDHR3, CELSR1, TOX, CNTN5, DUSP4, RP1L1, FRAS1, FNBP1L, MTRNR2L13, NDOR1, AEBP2, SPOCK1, ARHGAP42, ZNF783, SOHLH2, NXPH1, LRRC3B, PRR20A, GBE1, DPH6,
PCSK5, PITPNM2, LRMDA, HBS1L, LRIG2, BMP4, REEP3, RAB1A, S1PR3, NCAM2, ADAMTS16, HS3ST3A1, FAM181B, CUEDC1, CHD9, SWAP70, CNNM2, ANP32E, TXNDC11, DIPK1A, XIAP, USP24, ZSCAN5A, CABIN1, CDC73,
NAA35, EPHA5, POU2F1, COL12A1, SPTB, CMSS1, TET3, SLC22A16, SYNDIG1, ROBO2, LRAT, IPMK, HLCS, CIMIP1, MSH3, ADGRB3, ARIH1, CAAP1, GLUD2, SSTR4, CAPN14, LDB2, CXCL13, AFG3L2, MED12,
RAPGEF2, DMD, HBM, TRIM58, SERINC5, COL19A1, MARCHF8, AMPH, SEC22C, PRDM2, SERPINB6, HERC4, CHRM2, SDIM1, RUNX1, NXNL2, ENOX1, SGMS1, KLF1, IL6, FAM133A, CSGALNACT2, PRMT7, PADI1, PDE11A,
NDN, ZNF184, MARCO, MID2, IMPG1, CPT1A, TPP2, CPEB4, TBC1D1, ATP10A, PLA2G4A, DLGAP2, PPP1R8, PDLIM5, CTNNA3, ZCWPW2, ATP6V1C1, IKZF2, TMPRSS6, TTLL11, RND3, ATG7, ARL4A, KALRN, FAT3,
KCNV1, TYW3, ARK2C, DAAM1, MATN1, LINGO1, SASH1, NEGR1, DPYD, SLC10A2, PPIL6, CACNA2D3, TMEM255B, HAPSTR1, TIGIT, MICAL3, ALDH9A1, C4orf33, NR4A2, SLC19A3, ALDH18A1, C1orf21, NR5A2, LRRIQ3, PCGF5,
PCDH19, GATC, SLC46A3, ERC2, ORC5, MED30, ZNF217, ZNF648, LRATD1, THSD7A, ZC3HAV1, MEIS3, GDAP1, AK8, CTNND2, CDH10, LIPA, FAM171A1, SGCD, SLC9B1, HDAC4, LINC01098, CIMAP1B, ADRA2A, RNF133,
CHN2, ALDH1L1, NALF2, RPS12, PDE5A, SOX11, HNRNPA3, NEIL3, SNTG2, SNRK, FAM194C, LINGO2, STEAP1, CHSY3, LCLAT1, DNAH11, COL13A1, TXNRD1, NFIA, AS3MT, STARD13, IRX1, ADGRG3, VAV3, SKA3,
RSRP1, LRRC7, KCNH8, THRAP3, RNASE1, TMEM114, MAP2K6, CHURC1-FNTB, BAIAP2L1, PACRG, HNRNPA1L2, CLXN, MICB, DAPK1, CDH6, PTPRT, GLIS2, PLD5, DOCK3, NBAS, TMEM167A, UBR5, TRIM71, NRCAM, PABPC5,
STK3, KIF6, PRTFDC1, SCN2A, KCNK1, SSBP2, TRIO, HDAC9, ASCC3, IGFBP7, APCDD1, AKAP1, EDA2R, WNT5A, RBM15, CCDC71L, ZNF746, ORC6, THEM4, RNF17, PERP, SPMIP3, PTPRC, CAV1, STRADB,
EPB41, C14orf180, CFDP1, TMEM178B, EVA1A, TIMP2, BAIAP2, RABGAP1L, RYBP, ROBO1, GRIK2, TRIM31, CACNA2D1, TMEM176B, GRXCR1, POU3F2, BHLHE41, SNRPD3, SLC2A7, NEDD4L, SH3BGRL, MUC5AC, ZHX2, SI, BICC1,
CNTLN, GRIK1, PTPRK, MINAR1, DLGAP4, SERPINE2, SORCS2, SPG7, SLC25A52, SEMA4D, PARP1, ARPP21, HTR1F, ABHD5, ANXA1, PHLDA1, C9, PIEZO1, SPHK1, SLC12A3, DCN, CBLN1, KIAA1217, ZNF827, GUCY1A2,
EPS8, RUFY4, SKOR1, ACVR1, VPS13B, ATP6V0E2, NAMPT, ST6GALNAC3, CALCRL, PHKB, EYS, PSMB5, ZFP42, NUDT7, BNIP5, SEMA3G, MYOZ3, ADCY10, MALL, PTPN4, PCCA, MAPKAP1, ANAPC10, CDH9, STXBP5L,
RBFOX1, CCDC6, TBC1D4, ACAA1, CENPW, S100A11, TRIM33, ATP1B1, DLG1, SOX4, PRELID2, PPP4R2, ERICH1, ARL15, MMP16, IQSEC1, CSMD1, NSMCE2, PRKCE, USP29, PCDH18, SLC6A6, DEPDC1, IL2, SVIL,
CCN2, RNF139, BMS1, CERS6, ICAM1, TDP1, HLA-DRA, CCDC61, PIWIL3, WIPF3, THSD7B, RFPL4B, FSTL5, FZD1, USH2A, EXOC4, NKAIN2, ATP10B, EIF4A3, AGTR2, GALNTL6, ETS1, ZC4H2, LINC02898, SCN7A,
SAMD12, TMEM273, TFF1, CCDC179, RCOR1, ZMIZ1, FOXD2, IFNLR1, ATAT1, PDGFC, CCND3, IGF2BP2, VCX, LIG4, ZIC3, FOXB2, PMAIP1, NAT2, CD36, NPY2R, RFX3, NMRK1, CCDC148, PGM1, GABBR1,
MID1IP1, KLHL38, TLE4, MED13L, HTR1B, CHD6, HS3ST4, MRPL39, CRACR2A, SLC22A23, GALR1, EOMES, CREM, THSD4, IGF1R, TMEM128, KIF2B, RPH3A, PPP2R2A, HS3ST3B1, R3HDM4, GGTLC1, MICU2, ELL, PCSK6,
ARHGAP44, COX7C, RALGDS, C10orf90, STK32B, DNAJC5B, MYO16, LINC02911, TNFSF18, SKI, RANBP9, PIK3CB, MRPS31, RP1, ZNF552, PPM1A, ZNF484, VRK1, LRP1, NPRL3, ASS1, NWD2, GPR75-ASB3, SLC4A7, HSP90AA1,
LDAF1, FHL1, RORB, GLIS3, TANGO2, SALL1, EXOC1, SH3RF3, CDH20, UBXN7, B4GALT5, NOC3L, ACTR3B, NXF2B, ARIH2, PRELID3B, ZMAT4, GLS, LRRC55, ADAMTS2, CCNL1, COBL, RFC3, IL18R1, NPVF,
TMEM215, SNX19, AFF3, SPTA1, TPD52, PCDH20, DCAF8L1, CCDC60, INTS6, MSX2, C8orf34, SYNE2, NRG3, RTN1, RALA, KLHL13, FRK, CLASP2, SLFN14, CNTNAP5, BTBD9, ZNF638, RBM4, NSUN7, NXPE2,
LINC01549, CERS4, PCDH17, ALG10, ANXA11, PRDM13, DAOA, TBC1D9, TBX15, LNX1, RIPOR2, ZNF385D, UBE2R2, TMEM63C, CD2AP, HNF4G, TEX264, ERLEC1, MYL2, CARMIL1, PWWP3B, C4BPA, PFKL, MSI2, RPL27A,
ZCCHC24, H2BC13, CSPG5, TLN2, TMCO4, C1orf146, NOVA1, CRYBA4, OR2W1, SIX4, KLF13, OR7A17, APBA1, API5, TENT5D, TIAL1, DPPA4, MCCC1, RPS13, ASIC2, SYT1, NAV2, CHAF1B, CITED2, CCDC42,
C6orf89, IL7, AMY2A, TXN2, ZC3H12B, SRP9, ZNF608, FAM135B, XYLT1, CRIM1, CR1L, RGS3, VCX2, RBM38, CTNNA2, HSPA1A, DKK2, RARB, KYNU, NBEA, PLK2, MROH9, CRB1, KCNK9, SRF,
CHRM3, ADCY3, FTMT, ITGA1, TSPYL6, JDP2, CADM1, DSG1, BACE2, ALOX12B, C11orf87, CCR4, SMG1, ELAVL2, KCTD12, BUD13, COX6A1, SMIM1, TENT5A, CCDC122, SET, TRPS1, TRIM44, LINC02915, ABCC4,
CAVIN4, AP2S1, NPTX2, TANGO6, SMOX, RXFP1, ACOT11, MYO9B, MYT1L, TUSC3, FYN, UBQLN1, IQCK, ADAM29, JAKMIP3, ATG4B, ABHD14A, CFAP53, RBMS3, CNTN6, SMYD3, E2F3, TMCO5A, PTPN11, SPATA31D1,
FAM9A, RIOK3, GJA3, SRGAP2, SLC14A2, FHOD3, GRAMD2B
